Organism: Drosophila melanogaster
Source: Gene Ontology annotations
Aspect: molecular function
Evidence codes: IBA biological aspect of ancestor; IEA electronic annotation

Genes annotated directly (1):
- Chc: enables, IEA; IBA

GO term: clathrin light chain binding
Binding to a clathrin light chain.
Identifier: GO:0032051
Parent terms: is a clathrin binding
